RPS6 (Homo sapiens): relations recorded in curated interaction databases (part 1 of 2)

RPS6 interacts with AAR2 (BioGRID) [PMID 28515276]; AARS1 (HPRD) [PMID 16263121]; AATF (IntAct/BioGRID) [PMID 29568061, 33961781, 34079125]; ABT1 (IntAct/BioGRID) [PMID 29568061, 33961781]; ACACB (IntAct/BioGRID) [PMID 29568061]; ACE2 (BioGRID) [PMID 36057605]; ACTG1 (HPRD) [PMID 16263121]; ACTN1 (HPRD) [PMID 16263121]; ADAR (BioGRID) [PMID 34079125]; ADARB1 (BioGRID) [PMID 33961781]; AGO1 (IntAct) [PMID 17932509]; AGO2 (IntAct) [PMID 17932509]; AGR2 (BioGRID) [PMID 30575818]; AKAP8L (IntAct/BioGRID) [PMID 29568061]; ALDOA (HPRD) [PMID 16263121]; ANLN (BioGRID) [PMID 31586073]; APOBEC3F (BioGRID) [PMID 33961781]; AR (BioGRID) [PMID 32814769]; ARAF (BioGRID) [PMID 29777862]; ARF1 (BioGRID) [PMID 35844135]; ARF4 (IntAct/BioGRID) [PMID 29568061]; ARIH2 (BioGRID) [PMID 31253590]; ARL10 (BioGRID) [PMID 35844135]; ARRB2 (IntAct/BioGRID) [PMID 17620599]; ASCC2 (BioGRID) [PMID 33961781].
RPS6 interacts with ASCC3 (BioGRID) [PMID 33961781]; ATF4 (IntAct/BioGRID) [PMID 21988832]; ATG13 (BioGRID) [PMID 35271311]; ATP2A2 (IntAct/BioGRID) [PMID 29568061]; ATXN3 (BioGRID) [PMID 30455355]; AURKA (IntAct) [PMID 25175806]; AURKB (BioGRID) [PMID 31586073]; BAG1 (BioGRID) [PMID 34428256]; BAP1 (BioGRID) [PMID 35446349]; BASP1 (IntAct/BioGRID) [PMID 29568061]; BBX (BioGRID) [PMID 34079125]; BCAR1 (IntAct) [PMID 28007913]; BCCIP (IntAct/BioGRID) [PMID 29568061]; BCL7A (BioGRID) [PMID 35831314]; BIRC3 (BioGRID) [PMID 30948266]; BLM (BioGRID) [PMID 34079125]; BMI1 (IntAct) [PMID 34316702]; BMP4 (BioGRID) [PMID 27684187]; BMS1 (IntAct/BioGRID) [PMID 29568061, 33961781, 34079125]; BOP1 (IntAct/BioGRID) [PMID 29568061, 34079125]; BRCA1 (BioGRID) [PMID 26831064]; BRD3 (BioGRID) [PMID 34079125]; BRD4 (BioGRID) [PMID 30554943]; BRD7 (BioGRID) [PMID 30940648]; BRIX1 (IntAct/BioGRID) [PMID 29568061, 34079125].
RPS6 interacts with BTF3 (BioGRID) [PMID 33644029]; BTRC (BioGRID) [PMID 36199071]; BUD13 (BioGRID) [PMID 33961781, 34079125]; BYSL (IntAct/BioGRID) [PMID 29568061, 34079125, 35271311]; C12orf43 (BioGRID) [PMID 34079125]; C1QBP (IntAct/BioGRID) [PMID 29568061]; C7orf50 (IntAct/BioGRID) [PMID 29568061, 33961781]; C8orf33 (BioGRID) [PMID 33961781]; CACTIN (BioGRID) [PMID 34079125]; CALCRL (HPRD) [PMID 16810323]; CAND1 (IntAct/BioGRID) [PMID 21145461]; CAPRIN1 (BioGRID) [PMID 27022092, 35271311]; CAPZB (BioGRID) [PMID 35271311]; CBX8 (IntAct/BioGRID) [PMID 26496610]; CCDC137 (IntAct/BioGRID) [PMID 29568061, 33961781, 34079125]; CCDC59 (BioGRID) [PMID 34079125]; CCDC85C (BioGRID) [PMID 33961781]; CCDC86 (IntAct/BioGRID) [PMID 29568061, 33961781]; CCNF (BioGRID) [PMID 33729478, 36114006]; CD81 (BioGRID) [PMID 23463506]; CDC5L (BioGRID) [PMID 33961781]; CDC73 (IntAct) [PMID 29774127]; CDCA8 (BioGRID) [PMID 34079125]; CDK12 (BioGRID) [PMID 33961781]; CDK7 (BioGRID) [PMID 36042349].
RPS6 interacts with CDK9 (BioGRID) [PMID 26209609]; CEBPZ (IntAct/BioGRID) [PMID 29568061, 34079125]; CENPC (BioGRID) [PMID 33961781, 34079125]; CEP135 (IntAct) [PMID 35709258]; CEP250 (BioGRID) [PMID 23443559]; CEP63 (IntAct) [PMID 35709258]; CFDP1 (BioGRID) [PMID 34079125]; CFTR (IntAct) [PMID 29924966, 36012204]; CHAF1A (BioGRID) [PMID 34079125]; CHD3 (BioGRID) [PMID 28977666, 34079125]; CHD4 (BioGRID) [PMID 28977666]; CHMP4B (BioGRID) [PMID 31586073]; CHMP4C (BioGRID) [PMID 31586073]; CIC (BioGRID) [PMID 29844126]; CIT (BioGRID) [PMID 31586073]; CLINT1 (BioGRID) [PMID 22939629]; CMSS1 (BioGRID) [PMID 33961781, 34079125]; CNBP (IntAct/BioGRID) [PMID 28514442, 33961781]; COIL (BioGRID) [PMID 34079125]; COP1 (BioGRID) [PMID 37689310]; COPS5 (IntAct/BioGRID) [PMID 21145461]; CRY2 (BioGRID) [PMID 25756610]; CSNK2A1 (BioGRID) [PMID 35271311]; CSNK2A2 (BioGRID) [PMID 35271311]; CTBP1 (IntAct) [PMID 31041561].
RPS6 interacts with CTCF (IntAct/BioGRID) [PMID 29568061, 33961781, 35271311]; CTNNB1 (BioGRID) [PMID 27684187]; CUL1 (IntAct/BioGRID) [PMID 21145461]; CUL2 (IntAct/BioGRID) [PMID 21145461]; CUL3 (IntAct/BioGRID) [PMID 21145461, 35563538]; CUL4B (IntAct/BioGRID) [PMID 21145461]; CUL5 (IntAct/BioGRID) [PMID 21145461]; CUL7 (BioGRID) [PMID 24711643]; CWC25 (BioGRID) [PMID 34079125]; CWF19L2 (BioGRID) [PMID 34079125]; CYLD (BioGRID) [PMID 27591049]; DAP3 (IntAct/BioGRID) [PMID 29568061]; DAXX (BioGRID) [PMID 33961781]; DCAF1 (BioGRID) [PMID 33961781]; DCAF13 (BioGRID) [PMID 34079125]; DCC (IntAct/BioGRID) [PMID 20434207]; DCUN1D1 (IntAct/BioGRID) [PMID 21145461]; DDRGK1 (BioGRID) [PMID 32807901]; DDX10 (IntAct/BioGRID) [PMID 29568061, 33961781, 34079125]; DDX18 (IntAct/BioGRID) [PMID 26344197, 29568061, 33961781, 34079125]; DDX21 (IntAct/BioGRID) [PMID 29568061, 33961781]; DDX24 (IntAct/BioGRID) [PMID 29568061, 33961781, 34079125, 35864588]; DDX27 (IntAct/BioGRID) [PMID 29568061, 33961781, 34079125]; DDX31 (IntAct/BioGRID) [PMID 29568061, 33961781, 34079125]; DDX3X (IntAct/BioGRID) [PMID 22323517, 35831314].
RPS6 interacts with DDX41 (BioGRID) [PMID 34079125]; DDX49 (BioGRID) [PMID 34079125]; DDX50 (IntAct/BioGRID) [PMID 29568061, 33961781, 34079125]; DDX51 (IntAct/BioGRID) [PMID 29568061]; DDX52 (IntAct/BioGRID) [PMID 29568061, 34079125]; DDX54 (IntAct/BioGRID) [PMID 29568061, 33961781]; DDX55 (IntAct/BioGRID) [PMID 29568061, 34079125]; DDX56 (IntAct/BioGRID) [PMID 29568061, 33961781, 34079125]; DDX6 (IntAct/BioGRID) [PMID 26184334, 35271311]; DEK (BioGRID) [PMID 34079125]; DHRS2 (HPRD) [PMID 11438723]; DHX30 (IntAct/BioGRID) [PMID 29568061, 33961781]; DHX33 (IntAct/BioGRID) [PMID 29568061, 34079125]; DHX36 (BioGRID) [PMID 33961781]; DHX37 (IntAct/BioGRID) [PMID 29568061, 34079125]; DHX57 (BioGRID) [PMID 33961781]; DHX9 (BioGRID) [PMID 22939629, 35831314]; DIMT1 (IntAct/BioGRID) [PMID 29568061]; DIPK2A (IntAct) [PMID 29666759]; DKC1 (BioGRID) [PMID 33961781, 34079125]; DNAJC2 (BioGRID) [PMID 35271311]; DNAJC8 (BioGRID) [PMID 34079125]; DNTTIP2 (BioGRID) [PMID 33961781, 34079125]; DOT1L (BioGRID) [PMID 35850772]; DRG1 (BioGRID) [PMID 35271311].
RPS6 interacts with DUX4 (IntAct/BioGRID) [PMID 26816005]; EBNA1BP2 (IntAct/BioGRID) [PMID 22939629, 29568061, 34079125]; ECH1 (IntAct/BioGRID) [PMID 29568061]; ECT2 (BioGRID) [PMID 31586073]; EEF1A1 (BioGRID) [PMID 22939629]; EEF2 (BioGRID/HPRD) [PMID 16263121, 22939629]; EFTUD2 (BioGRID) [PMID 28515276]; EIF2A (BioGRID) [PMID 21745818]; EIF2S1 (IntAct) [PMID 20434207]; EIF2S3 (BioGRID) [PMID 35271311]; EIF3B (BioGRID) [PMID 16286006, 27022092, 35271311]; EIF3CL (BioGRID) [PMID 22863883]; EIF3E (IntAct/BioGRID) [PMID 26496610]; EIF3H (HPRD) [PMID 16263121]; EIF3M (HPRD) [PMID 16263121]; EIF4A3 (IntAct/BioGRID) [PMID 23084401]; EIF4B (BioGRID) [PMID 29228324]; EIF4E (IntAct/DIP) [PMID 18423201, 18955708]; EIF4EBP1 (DIP) [PMID 18955708]; EIF4ENIF1 (BioGRID) [PMID 34133714]; EIF4G1 (BioGRID) [PMID 24248602]; EIF5 (BioGRID) [PMID 21745818, 35271311]; EIF5A (BioGRID) [PMID 29712776]; EIF5B (BioGRID) [PMID 26344197]; EIF6 (IntAct/BioGRID) [PMID 22939629, 29568061].
RPS6 interacts with ELAVL1 (BioGRID) [PMID 35831314]; ELAVL2 (BioGRID) [PMID 33961781]; ELOA (IntAct/BioGRID) [PMID 29568061, 34079125]; ELOVL5 (BioGRID) [PMID 34079125]; EMC9 (BioGRID) [PMID 35271311]; EMD (IntAct/BioGRID) [PMID 29568061]; EMG1 (BIND) [PMID 12586835]; ENY2 (BioGRID) [PMID 35271311]; EPB41L4B (BioGRID) [PMID 33961781]; EPB41L5 (BioGRID) [PMID 33961781]; ERCC6 (BioGRID) [PMID 31722399]; ERICH1 (BioGRID) [PMID 34079125]; ESF1 (IntAct/BioGRID) [PMID 29568061, 34079125]; ESR1 (IntAct/BioGRID) [PMID 21182205]; ESR2 (IntAct) [PMID 21182203]; EXOSC10 (IntAct/BioGRID) [PMID 29568061, 34079125]; EZH2 (BioGRID) [PMID 36517590]; FAM111A (BioGRID) [PMID 33961781]; FANCI (IntAct/BioGRID) [PMID 29568061]; FARS2 (BioGRID) [PMID 33961781]; FASN (HPRD) [PMID 16263121]; FAU (IntAct/BioGRID) [PMID 22863883, 22939629, 25901680, 26344197, 29143818]; FBL (IntAct/BioGRID) [PMID 22939629, 29568061]; FBP1 (BioGRID) [PMID 32041737]; FBXO6 (BioGRID) [PMID 22268729].
RPS6 interacts with FBXW7 (BioGRID) [PMID 33658012]; FLNA (HPRD) [PMID 16263121]; FN1 (BioGRID) [PMID 19738201]; FOLR1 (BioGRID) [PMID 34185411]; FRS2 (IntAct/BioGRID) [PMID 25814554]; FTSJ3 (IntAct/BioGRID) [PMID 29568061, 33961781, 34079125]; FUS (IntAct) [PMID 27460707]; FZR1 (BioGRID) [PMID 33306668]; G3BP1 (BioGRID) [PMID 27022092]; G3BP2 (BioGRID) [PMID 27022092, 35271311]; GABARAP (IntAct) [PMID 20562859]; GABARAPL1 (IntAct) [PMID 20562859]; GABARAPL2 (IntAct) [PMID 20562859]; GAN (BioGRID) [PMID 26460568]; GAPDH (IntAct/HPRD) [PMID 16263121, 27184079]; GATA4 (BioGRID) [PMID 35182466]; GLE1 (BioGRID) [PMID 33961781]; GLYR1 (IntAct/BioGRID) [PMID 29568061, 33961781]; GNAI2 (HPRD) [PMID 16263121]; GNAI3 (BioGRID) [PMID 34079125]; GNB2 (BioGRID) [PMID 37689310]; GNL2 (IntAct/BioGRID) [PMID 29568061, 33961781, 34079125]; GNL3 (IntAct/BioGRID) [PMID 22939629, 29568061, 34079125]; GNL3L (BioGRID) [PMID 34079125]; GPATCH4 (IntAct/BioGRID) [PMID 29568061, 33961781, 34079125].
RPS6 interacts with GRHL1 (IntAct) [PMID 35013237]; GRPEL1 (IntAct/BioGRID) [PMID 29568061]; GRWD1 (IntAct/BioGRID) [PMID 29568061, 29991511]; GSPT1 (BioGRID) [PMID 35271311]; GTF2E2 (BioGRID) [PMID 34079125]; GTF3C3 (IntAct/BioGRID) [PMID 29568061]; GTPBP4 (IntAct/BioGRID) [PMID 29568061, 33961781]; GZF1 (IntAct/BioGRID) [PMID 29568061]; H1-1 (BioGRID) [PMID 33961781]; H1-10 (IntAct/BioGRID) [PMID 29568061]; H1-4 (BioGRID) [PMID 33961781]; H1-8 (BioGRID) [PMID 33961781]; H2AC14 (BioGRID) [PMID 35831314]; H2AC21 (BioGRID) [PMID 33961781]; H2AC7 (BioGRID) [PMID 22939629]; H2AX (IntAct/BioGRID) [PMID 28514442]; H4C1 (BioGRID) [PMID 30804502]; H4C11 (BioGRID) [PMID 30804502]; H4C12 (BioGRID) [PMID 30804502]; H4C13 (BioGRID) [PMID 30804502]; H4C14 (BioGRID) [PMID 30804502]; H4C15 (BioGRID) [PMID 30804502]; H4C16 (BioGRID) [PMID 30804502]; H4C2 (BioGRID) [PMID 30804502]; H4C3 (BioGRID) [PMID 30804502].
RPS6 interacts with H4C4 (BioGRID) [PMID 30804502]; H4C5 (BioGRID) [PMID 30804502]; H4C6 (BioGRID) [PMID 30804502]; H4C8 (BioGRID) [PMID 30804502]; H4C9 (BioGRID) [PMID 30804502]; HADHA (IntAct/BioGRID) [PMID 29568061]; HADHB (IntAct/BioGRID) [PMID 29568061]; HAGH (IntAct/BioGRID) [PMID 29568061]; HBP1 (BioGRID) [PMID 29911972]; HDAC6 (BioGRID) [PMID 22367689, 23703321, 35676659]; HDGF (BioGRID) [PMID 34079125]; HEATR1 (IntAct/BioGRID) [PMID 29568061, 34079125]; HERC5 (BioGRID) [PMID 33961781]; HEXIM1 (BioGRID) [PMID 29845934]; HMGB1 (IntAct/BioGRID) [PMID 29721183, 34079125]; HMGB2 (BioGRID) [PMID 35271311]; HNF4A (BIND) [PMID 14988562]; HNRNPA0 (BioGRID) [PMID 22939629]; HNRNPA1 (BioGRID) [PMID 22939629]; HNRNPM (BioGRID) [PMID 22939629]; HNRNPU (IntAct/BioGRID) [PMID 22863883, 22939629, 26496610, 35831314]; HP1BP3 (IntAct/BioGRID) [PMID 29568061, 33961781]; HSF1 (BioGRID) [PMID 36339263]; HSP90AA1 (BioGRID) [PMID 16263121, 16314389]; HSP90AB1 (IntAct/BioGRID/HPRD) [PMID 16263121, 22939629].
RPS6 interacts with HSPA1A (HPRD) [PMID 16263121]; HSPA1B (HPRD) [PMID 16263121]; HSPA5 (BioGRID) [PMID 36042349]; HSPA8 (BioGRID) [PMID 32687490]; HSPH1 (HPRD) [PMID 16263121]; IARS2 (HPRD) [PMID 16263121]; ICAM1 (BioGRID) [PMID 23463506]; IGF2BP3 (IntAct/BioGRID) [PMID 29568061, 35031058]; IGSF8 (BioGRID) [PMID 23463506]; ILF2 (BioGRID) [PMID 22939629]; ILF3 (BioGRID) [PMID 22939629, 34079125, 35271311]; IMP3 (IntAct/BioGRID) [PMID 29568061, 33961781, 34079125]; IMP4 (IntAct/BioGRID) [PMID 29568061, 33961781]; IMPDH2 (BioGRID) [PMID 22939629]; INAVA (IntAct/BioGRID) [PMID 29420262]; IPO7 (IntAct/BioGRID) [PMID 29568061, 33961781]; ISG20L2 (BioGRID) [PMID 34079125]; ITFG1 (BioGRID) [PMID 25437307]; ITGA4 (BioGRID) [PMID 22623428]; JUN (IntAct) [PMID 25609649]; KATNIP (IntAct) [PMID 26714646]; KBTBD4 (BioGRID) [PMID 33417871]; KDR (IntAct) [PMID 31585087]; KIF11 (IntAct/BioGRID) [PMID 26496610]; KIF14 (BioGRID) [PMID 31586073].
RPS6 interacts with KIF20A (BioGRID) [PMID 31586073]; KIF23 (BioGRID) [PMID 31586073]; KIFC1 (BioGRID) [PMID 34079125]; KNOP1 (IntAct/BioGRID) [PMID 29568061, 33961781, 34079125]; KPNB1 (IntAct/BioGRID) [PMID 29568061]; KRI1 (IntAct/BioGRID) [PMID 29568061, 33961781, 34079125]; KRR1 (IntAct/BioGRID) [PMID 29568061, 33961781, 34079125]; L1TD1 (IntAct) [PMID 25702638]; LACTB (IntAct/BioGRID) [PMID 29568061]; LARP1 (BioGRID) [PMID 33961781]; LARP1B (BioGRID) [PMID 33961781]; LARP7 (BioGRID) [PMID 26725010, 29845934, 33961781, 34079125]; LARS1 (BioGRID) [PMID 27684187]; LAS1L (IntAct/BioGRID) [PMID 29568061, 34079125]; LBR (IntAct/BioGRID) [PMID 29568061]; LDHA (HPRD) [PMID 16263121]; LENG8 (BioGRID) [PMID 34079125]; LGALS9 (BioGRID) [PMID 31995728]; LIG3 (BioGRID) [PMID 34079125]; LIN28A (IntAct) [PMID 34816099]; LIN28B (IntAct/BioGRID) [PMID 29568061, 33961781]; LLPH (IntAct/BioGRID) [PMID 29568061, 34079125]; LMNA (BioGRID) [PMID 25948554]; LOXL2 (BioGRID) [PMID 31409639]; LRRC59 (BioGRID) [PMID 32788342].
RPS6 interacts with LRRK2 (IntAct) [PMID 31046837]; LTV1 (IntAct/BioGRID) [PMID 29568061, 33961781, 34079125]; LYAR (IntAct/BioGRID) [PMID 29568061, 33961781, 34079125]; LYN (BioGRID) [PMID 34079125]; MAGOH (IntAct/BioGRID) [PMID 23084401]; MAK16 (IntAct/BioGRID) [PMID 29568061, 34079125]; MAP2K1 (BioGRID) [PMID 27684187]; MAP2K3 (BioGRID) [PMID 27684187]; MAP3K1 (IntAct) [PMID 14743216]; MAP3K14 (IntAct) [PMID 14743216]; MAP7D1 (IntAct/BioGRID) [PMID 29568061]; MAPKAP1 (IntAct/BioGRID) [PMID 21045808]; MAPRE1 (BioGRID) [PMID 35271311]; MAPT (IntAct) [PMID 26269332, 35063084]; MATR3 (BioGRID) [PMID 29511296]; MAX (BIND) [PMID 12808131]; MBD4 (BioGRID) [PMID 31476572]; MCCC1 (IntAct/BioGRID) [PMID 29568061]; MDH1 (HPRD) [PMID 16263121]; MDM2 (BioGRID) [PMID 23169665, 30252118]; MECP2 (BioGRID) [PMID 34079125]; MEN1 (BioGRID) [PMID 35850772]; MEPCE (BioGRID) [PMID 29845934]; METAP2 (BioGRID) [PMID 35271311]; METTL14 (IntAct/BioGRID) [PMID 29507755].
RPS6 interacts with MEX3C (IntAct) [PMID 22863774]; MFAP1 (BioGRID) [PMID 34079125]; MICALL2 (BioGRID) [PMID 36307841]; MINDY4 (BioGRID) [PMID 29795372]; MKI67 (IntAct/BioGRID) [PMID 29568061, 34079125]; MOV10 (IntAct/BioGRID) [PMID 29568061, 33961781]; MPHOSPH10 (IntAct/BioGRID) [PMID 29568061, 33961781, 34079125]; MRPL1 (BioGRID) [PMID 33961781]; MRPL11 (IntAct/BioGRID) [PMID 29568061]; MRPL13 (IntAct/BioGRID) [PMID 29568061]; MRPL16 (BioGRID) [PMID 33961781]; MRPL18 (IntAct/DIP) [PMID 25866880]; MRPL21 (IntAct/BioGRID) [PMID 29568061]; MRPL23 (BioGRID) [PMID 33961781]; MRPL24 (IntAct/BioGRID) [PMID 29568061, 33961781]; MRPL27 (IntAct/BioGRID) [PMID 29568061]; MRPL28 (IntAct/BioGRID) [PMID 29568061]; MRPL37 (IntAct/BioGRID) [PMID 29568061]; MRPL40 (BioGRID) [PMID 33961781]; MRPL43 (IntAct/BioGRID) [PMID 29568061]; MRPL47 (IntAct/BioGRID) [PMID 29568061]; MRPL52 (BioGRID) [PMID 33961781]; MRPL57 (BioGRID) [PMID 33961781]; MRPL9 (BioGRID) [PMID 33961781]; MRPS10 (IntAct/BioGRID) [PMID 29568061, 33961781].
RPS6 interacts with MRPS15 (IntAct/BioGRID) [PMID 29568061, 33961781]; MRPS16 (IntAct/BioGRID) [PMID 29568061]; MRPS18B (IntAct/BioGRID) [PMID 29568061]; MRPS2 (IntAct/BioGRID) [PMID 29568061]; MRPS22 (IntAct/BioGRID) [PMID 29568061]; MRPS23 (IntAct/BioGRID) [PMID 29568061]; MRPS25 (IntAct/BioGRID) [PMID 29568061, 33961781]; MRPS26 (IntAct/BioGRID) [PMID 29568061, 33961781]; MRPS27 (IntAct/BioGRID) [PMID 29568061, 33961781]; MRPS31 (IntAct/BioGRID) [PMID 29568061, 33961781]; MRPS34 (IntAct/BioGRID) [PMID 29568061]; MRPS35 (BioGRID) [PMID 33961781]; MRPS5 (IntAct/BioGRID) [PMID 29568061, 33961781]; MRPS6 (IntAct/BioGRID) [PMID 29568061]; MRPS7 (IntAct/BioGRID) [PMID 29568061, 33961781]; MRPS9 (IntAct/BioGRID) [PMID 29568061, 33961781]; MRS2 (BioGRID) [PMID 33961781]; MRTO4 (IntAct/BioGRID) [PMID 29568061]; MTF1 (BioGRID) [PMID 28416769]; MTHFD1 (HPRD) [PMID 16263121]; MTOR (BioGRID) [PMID 21045808, 35904415]; MYBBP1A (IntAct/BioGRID) [PMID 22939629, 29568061, 33961781, 34079125]; MYC (BIND/BioGRID) [PMID 12808131, 29467282, 35013218, 36424410]; MYCN (BioGRID) [PMID 35013218]; MYEF2 (BioGRID) [PMID 33961781].
RPS6 interacts with MYG1 (HPRD) [PMID 16263121]; MYH9 (HPRD) [PMID 16263121]; MYO6 (IntAct) [PMID 29293066]; MYOM2 (IntAct/BioGRID) [PMID 23414517]; MYSM1 (BioGRID) [PMID 34079125]; NAA40 (BioGRID) [PMID 33916271]; NANS (HPRD) [PMID 16263121]; NAP1L1 (BioGRID) [PMID 22939629]; NAT10 (IntAct/BioGRID) [PMID 29568061, 33961781, 34079125]; NCAPH (BioGRID) [PMID 35271311]; NCBP1 (IntAct) [PMID 18423201]; NCL (IntAct/BioGRID) [PMID 22939629, 27049334, 29568061, 34079125]; NDN (BioGRID) [PMID 32529326]; NDRG1 (IntAct/BioGRID/HPRD) [PMID 17220478]; NEDD8 (IntAct) [PMID 18274552]; NEPRO (IntAct/BioGRID) [PMID 29568061, 33961781]; NFIA (BioGRID) [PMID 22939629]; NFX1 (BioGRID) [PMID 31059266]; NGDN (IntAct/BioGRID) [PMID 29568061, 33961781, 34079125]; NIFK (IntAct/BioGRID) [PMID 22939629, 29568061, 33961781, 34079125]; NIP7 (IntAct/BioGRID) [PMID 29568061, 33961781]; NKAPD1 (BioGRID) [PMID 34079125]; NKRF (IntAct/BioGRID) [PMID 29568061, 33961781, 34079125]; NLRP7 (BioGRID) [PMID 33838681]; NME2 (IntAct/BioGRID) [PMID 29568061].
RPS6 interacts with NMNAT1 (IntAct/BioGRID) [PMID 29568061, 33961781]; NOA1 (BioGRID) [PMID 33961781]; NOC2L (IntAct/BioGRID) [PMID 29568061, 33961781, 34079125]; NOC3L (IntAct/BioGRID) [PMID 29568061, 33961781, 34079125]; NOC4L (IntAct/BioGRID) [PMID 29568061, 33961781]; NOL10 (IntAct/BioGRID) [PMID 29568061, 33961781, 34079125]; NOL11 (BioGRID) [PMID 34079125]; NOL12 (IntAct/BioGRID) [PMID 29568061, 33961781]; NOL6 (IntAct/BioGRID) [PMID 29568061, 34079125]; NOL8 (IntAct/BioGRID) [PMID 29568061, 34079125]; NOL9 (IntAct/BioGRID) [PMID 29568061, 34079125]; NOLC1 (BioGRID) [PMID 22939629, 34079125]; NOM1 (IntAct/BioGRID) [PMID 21576267, 29568061, 33961781]; NOP14 (IntAct/BioGRID) [PMID 29568061, 34079125]; NOP16 (IntAct/BioGRID) [PMID 29568061, 34079125]; NOP2 (IntAct/BioGRID) [PMID 22939629, 29568061, 33961781, 34079125]; NOP53 (IntAct/BioGRID) [PMID 29568061, 33961781, 34079125]; NOP56 (IntAct/BioGRID) [PMID 22939629, 26496610, 29568061, 34079125]; NOP58 (BioGRID) [PMID 22939629, 34079125]; NOP9 (IntAct/BioGRID) [PMID 26496610]; NPM1 (IntAct/BioGRID) [PMID 22939629, 26496610, 29568061, 30021884, 34079125]; NPM3 (IntAct/BioGRID) [PMID 29568061, 34079125]; NR2C2 (BioGRID) [PMID 30463901]; NSA2 (BioGRID) [PMID 33961781]; NSD2 (BioGRID) [PMID 34079125].
RPS6 interacts with NSD3 (BioGRID) [PMID 34079125]; NSUN2 (IntAct/BioGRID) [PMID 29568061]; NTRK1 (BioGRID) [PMID 25921289]; NUDCD2 (BioGRID) [PMID 32665550]; NUMA1 (HPRD) [PMID 16263121]; NUP188 (IntAct/BioGRID) [PMID 29568061]; NUP205 (IntAct/BioGRID) [PMID 29568061]; NUSAP1 (BioGRID) [PMID 34079125]; NVL (IntAct/BioGRID) [PMID 29568061, 33961781, 34079125]; NXF1 (IntAct) [PMID 18596238]; OASL (BioGRID) [PMID 33961781]; OBSL1 (BioGRID) [PMID 24711643]; OLFM2 (IntAct) [PMID 16169070]; PABPC1 (BioGRID) [PMID 26344197]; PAF1 (BioGRID) [PMID 33961781]; PAFAH1B1 (BioGRID) [PMID 37689310]; PAGE4 (BioGRID) [PMID 32698014]; PAK1IP1 (IntAct/BioGRID) [PMID 29568061, 33961781]; PAK2 (HPRD) [PMID 1985906]; PAK4 (IntAct) [PMID 29100370]; PAN2 (BioGRID) [PMID 23398456]; PARN (IntAct/BioGRID) [PMID 29568061, 34079125]; PASK (IntAct) [PMID 21418524]; PCBP1 (BioGRID) [PMID 27684187]; PCID2 (IntAct/BioGRID) [PMID 29568061].
RPS6 interacts with PCK1 (BioGRID) [PMID 21726808]; PDCD11 (IntAct/BioGRID) [PMID 29568061, 33961781, 34079125]; PDS5B (BioGRID) [PMID 34079125]; PDZD8 (BioGRID) [PMID 35271311]; PELP1 (IntAct/BioGRID) [PMID 29568061]; PES1 (IntAct/BioGRID) [PMID 29568061, 34079125]; PGK1 (BioGRID/HPRD) [PMID 16263121, 34079125]; PHB1 (BioGRID) [PMID 27025967]; PHF10 (BioGRID) [PMID 34079125]; PHF2 (BioGRID) [PMID 34079125]; PHF6 (BioGRID) [PMID 33961781]; PHIP (BioGRID) [PMID 34079125]; PHLPP1 (BioGRID) [PMID 33397691]; PIH1D1 (BioGRID) [PMID 28515276]; PINK1 (BioGRID) [PMID 31300519]; PINX1 (BioGRID) [PMID 34079125]; PKM (HPRD) [PMID 16263121]; PLA2G12A (IntAct/BioGRID) [PMID 21988832]; PLEKHA4 (BioGRID) [PMID 31091453]; PNO1 (BioGRID) [PMID 22863883]; POC5 (IntAct) [PMID 35709258]; POLR1E (BioGRID) [PMID 34079125]; POLRMT (IntAct/BioGRID) [PMID 29568061]; POP1 (IntAct/BioGRID) [PMID 29568061]; POT1 (BioGRID) [PMID 20811636].
RPS6 interacts with PPAN (IntAct/BioGRID) [PMID 29568061, 33961781]; PPIE (BioGRID) [PMID 27684187]; PPP1CC (BioGRID) [PMID 30344098]; PPP1R13B (BioGRID) [PMID 33961781]; PPP2R2B (IntAct) [PMID 19156129]; PRC1 (BioGRID) [PMID 31586073]; PRDM10 (BioGRID) [PMID 33961781]; PRDM15 (BioGRID) [PMID 33961781]; PRKACB (IntAct/BioGRID) [PMID 21988832]; PRKCSH (IntAct/BioGRID) [PMID 21988832]; PRKDC (HPRD) [PMID 16263121]; PRKN (BioGRID) [PMID 24244333, 32929329, 35256949, 35509820]; PRKRA (IntAct/BioGRID) [PMID 29568061, 33961781]; PRMT1 (BioGRID) [PMID 34728620]; PRNP (BioGRID) [PMID 36543142]; PRPF3 (BioGRID) [PMID 34079125]; PRPF8 (BioGRID) [PMID 28515276]; PSAT1 (HPRD) [PMID 16263121]; PSIP1 (BioGRID) [PMID 34079125]; PSMB5 (HPRD) [PMID 16263121]; PSMD4 (BioGRID) [PMID 34079125]; PSPC1 (BioGRID) [PMID 35271311]; PTCD3 (IntAct/BioGRID) [PMID 29568061, 33961781]; PTEN (BioGRID) [PMID 26561776]; PTOV1 (BioGRID) [PMID 23455324].
RPS6 interacts with PUM3 (IntAct/BioGRID) [PMID 28514442, 29568061, 33961781, 34079125]; PURA (BioGRID) [PMID 33961781]; PURB (IntAct/BioGRID) [PMID 29568061, 33961781]; PURG (BioGRID) [PMID 33961781]; PWP1 (IntAct/BioGRID) [PMID 29568061]; PWP2 (IntAct/BioGRID) [PMID 29568061, 34079125]; PXN (BIND) [PMID 15163412]; PYHIN1 (BioGRID) [PMID 28077445]; PYM1 (IntAct/BioGRID) [PMID 19410547, 22863883]; RAB7A (BioGRID) [PMID 34079125]; RACK1 (IntAct/BioGRID) [PMID 23455324, 25901680, 29143818, 35271311]; RAD18 (BioGRID) [PMID 31076518]; RAD21 (BioGRID) [PMID 22145905]; RARA (BioGRID) [PMID 22939629, 26496610, 29568061, 30021884, 34079125]; RBM19 (IntAct/BioGRID) [PMID 29568061, 33961781, 34079125]; RBM28 (IntAct/BioGRID) [PMID 29568061, 34079125]; RBM34 (IntAct/BioGRID) [PMID 29568061, 33961781, 34079125]; RBM39 (BioGRID) [PMID 28302793, 35271311]; RBM42 (BioGRID) [PMID 35271311]; RBM47 (BioGRID) [PMID 33961781]; RBM8A (BioGRID) [PMID 35271311]; RBMX2 (BioGRID) [PMID 33961781, 34079125]; RBX1 (BioGRID) [PMID 30349055]; RC3H1 (BioGRID) [PMID 26170170, 30209976]; RC3H2 (BioGRID) [PMID 30209976].